# RO4498476-000

Organism: Homo sapiens
Source: Probes & Drugs

Targets (4):
- CSNK2A1 (casein kinase 2 alpha 1): inhibitor; biochemical pActivity 5.79
- CSNK2A3 (casein kinase 2 alpha 3): inhibitor; biochemical pActivity 5.79
- FLT3 (fms related receptor tyrosine kinase 3): inhibitor; biochemical pActivity 6.12
- CSNK2A2 (casein kinase 2 alpha 2): inhibitor; biochemical pActivity 5.78
